# positive regulation of synapse maturation

Organism: Drosophila melanogaster
Source: Gene Ontology annotations
Aspect: biological process
Evidence codes: IMP mutant phenotype

Any process that increases the extent of synapse maturation, the process that organizes a synapse so that it attains its fully functional state.

Genes annotated directly (2):
- mys (myospheroid): involved in, IMP PMID:28219985
- shv (shriveled): involved in, IMP PMID:28219985

Identifier: GO:0090129
Parent terms: is a positive regulation of developmental process; is a positive regulation of cellular component organization; is a regulation of synapse maturation
Regulates: positively regulates synapse maturation
